Organism: Homo sapiens
Source: Harmonizome dataset GO Cellular Component Annotations 2015
Set type: cellular component

Genes (54):
ADD3, BAZ1A, BIRC5, BLM, BRCA1, BRD4, CDX2, CHEK1, CHMP1A, DMC1, EXOSC9, FIGNL1, H1-6, H2AX, H2AZ1, HDAC8, HMGA2, HORMAD1, JUN, KIFAP3, LRPPRC, MACROH2A1, MACROH2A2, MSH2, MSH3,
MSH6, NCAPD2, NEK2, NIFK, NOL6, P3H4, PBRM1, PINX1, RAD51, RCC1, RGS12, RRS1, SETX, SMARCE1, SMC1A, SMC2, SMCHD1, SPIDR, SUN2, SUV39H1, TERF2IP, TOP1, TOP2A, TOPBP1, TTN,
TUBG1, ZBED1, ZBTB18, ZBTB32

Gene list: nuclear chromosome
A chromosome found in the nucleus of a eukaryotic cell. (Gene Ontology, GO_0000228)
Link: http://amigo.geneontology.org/amigo/term/GO:0000228
